# Cd55

Organism: Mus musculus
Source: miEAA, miRTarBase mature

microRNAs (2):
mmu-miR-3082-5p, mmu-miR-5101
